ML077 Analog
Homo sapiens, Probes & Drugs

Targets (4):
- FTL (ferritin light chain): biochemical pActivity 4.55
- LMNA (lamin A/C): biochemical pActivity 4.45
- MAPT (microtubule associated protein tau): biochemical pActivity 4.85
- POLB (DNA polymerase beta): biochemical pActivity 5.8
